Organism: Drosophila melanogaster
Source: Alliance of Genome Resources curated wild-type expression

Genes expressed here (1):
- nompC (no mechanoreceptor potential C): (third instar larval stage, in situ reporter) PMID:21931740

Structure: larval abdominal lateral multidendritic neuron ldaB
Class III multidendritic neuron with its cell body in a lateral sensory cluster of a larval abdominal segment (Grueber et al., 2002). It develops from a common precursor with the abdominal lesB neuron (Brewster and Bodmer, 1995; Veling et al., 2019).
Identifier: FBbt:00002426
Parent terms: is a larval intersegmental nerve sensory neuron; is a larval abdominal intersegmental nerve neuron; is a larval multidendritic class III neuron; is a larval abdominal lateral multidendritic neuron; is a larval abdominal nerve sensory neuron
